KD019
Homo sapiens, Probes & Drugs

Targets (6):
- ERBB2 (erb-b2 receptor tyrosine kinase 2): inhibitor; biochemical pActivity 7.8
- EPHB4 (EPH receptor B4): inhibitor; biochemical pActivity 8.85
- FLT4 (fms related receptor tyrosine kinase 4): inhibitor; biochemical pActivity 8.06
- EGFR (epidermal growth factor receptor): inhibitor; biochemical pActivity 9.52
- EPHA2 (EPH receptor A2): biochemical pActivity 6.34
- KDR (kinase insert domain receptor): inhibitor; biochemical pActivity 8.82
